Structure: DVA
Species: Caenorhabditis elegans
Database: Alliance of Genome Resources curated wild-type expression
Description: Neuron class of one ring interneuron, cell body in dorsorectal ganglion, has a large vesicle-filled process in ring.
Identifier: WBbt:0004823
Parent terms: is a interneuron; is a dorsal-rectal ganglion neuron; is a nerve ring neuron

Genes expressed here (80):
- ace-2 (Carboxylic ester hydrolase): (Nematoda Life Stage, in situ reporter) PMID:26705699
- ace-3 (Carboxylic ester hydrolase): (Nematoda Life Stage, in situ reporter) PMID:26705699
- ace-4 (Carboxylic ester hydrolase): (Nematoda Life Stage, in situ reporter) PMID:26705699
- acr-15 (Acetylcholine receptor subunit alpha-type acr-15): (Nematoda Life Stage, in situ reporter) PMID:17081982
- ari-1.1 (E3 ubiquitin-protein ligase ari-1.1): (Nematoda Life Stage, in situ reporter) PMID:16457801
- cam-1 (Tyrosine-protein kinase receptor cam-1): (Nematoda Life Stage, in situ reporter) PMID:10556063
- ceh-100 (Homeobox domain-containing protein): (L4 larva Ce, expression assay) PMID:32814896
- ceh-18 (Homeobox protein ceh-18;POU domain protein): (L4 larva Ce, in situ reporter) PMID:32814896
- ceh-21 (Homeobox protein ceh-21): (L4 larva Ce, in situ reporter) PMID:32814896
- ceh-30 (Homeobox protein ceh-30): (L4 larva Ce, in situ reporter) PMID:32814896
- ceh-38 (Homeobox protein ceh-38;One cut domain family member): (L4 larva Ce, in situ reporter) PMID:32814896
- ceh-39 (Homeobox protein ceh-39): (L4 larva Ce, in situ reporter) PMID:32814896
- ceh-41 (Homeobox domain-containing protein): (L4 larva Ce, in situ reporter) PMID:32814896
- ceh-44 (Homeobox protein cut-like ceh-44): (L4 larva Ce, expression assay) PMID:32814896
- ceh-48 (One cut domain family member): (L4 larva Ce, in situ reporter) PMID:32814896
- ceh-58 (Homeobox domain-containing protein): (L4 larva Ce, expression assay) PMID:32814896
- ceh-74 (Homeobox domain-containing protein): (L4 larva Ce, in situ reporter) PMID:32814896
- ceh-82 (Homeobox domain-containing protein): (L4 larva Ce, in situ reporter) PMID:32814896
- ceh-88 (Homeobox domain-containing protein): (L4 larva Ce, in situ reporter) PMID:32814896
- ceh-89 (Homeodomain-only protein): (L4 larva Ce, expression assay) PMID:32814896
- cho-1 (High-affinity choline transporter 1): (Nematoda Life Stage, in situ reporter) PMID:26705699
- dbl-1 (Protein dbl-1): (Nematoda Life Stage, in situ reporter) PMID:9847238; (Nematoda Life Stage, in situ reporter) PMID:10021351
- dkf-1 (Serine/threonine-protein kinase dkf-1): (Nematoda Life Stage, in situ reporter) PMID:16613841
- dop-1 (Dopamine receptor 1): (Nematoda Life Stage, in situ reporter) PMID:25167143
- dop-2 (Dopamine receptor 2): (Nematoda Life Stage, in situ reporter) PMID:33378642
- dop-5 (G-protein coupled receptors family 1 profile domain-containing protein): (Nematoda Life Stage, in situ reporter) PMID:27984591
- egl-6 (G-protein coupled receptors family 1 profile domain-containing protein): (Nematoda Life Stage, in situ reporter) PMID:18806786
- exc-7 (RRM domain-containing protein): (newly molted young adult hermaphrodite Ce, expression assay) PMID:32550450
- fax-1 (Nuclear hormone receptor family member fax-1): (Nematoda Life Stage, immunohistochemistry) PMID:16183052; (Nematoda Life Stage, in situ reporter) PMID:10648229
- frpr-18 (FMRFamide peptide receptor frpr-18): (Nematoda Life Stage, in situ reporter) PMID:27585848
- frpr-4 (G-protein coupled receptors family 1 profile domain-containing protein): (Nematoda Life Stage, in situ reporter) PMID:26571132; (larva Ce, in situ reporter) PMID:26571132; 1 more
- glr-1 (Glutamate receptor 1): (Nematoda Life Stage, in situ reporter) PMID:33378642
- glr-2 (Glutamate receptor 2): (Nematoda Life Stage, in situ reporter) PMID:33378642; (Nematoda Life Stage, in situ reporter) PMID:15371514
- glr-4 (GLutamate Receptor family (AMPA)): (Nematoda Life Stage, in situ reporter) PMID:11222641; (Nematoda Life Stage, in situ reporter) PMID:33378642
- glr-5 (GLutamate Receptor family (AMPA)): (Nematoda Life Stage, in situ reporter) PMID:11222641
- gpa-14 (Guanine nucleotide-binding protein alpha-14 subunit): (Nematoda Life Stage, in situ reporter) PMID:10192394
- hlh-15 (Helix-loop-helix protein 15): (Nematoda Life Stage, in situ reporter) PMID:37810458
- hlh-2 (Helix-loop-helix protein hlh-2): (Nematoda Life Stage, immunohistochemistry) PMID:9187144
- inx-10 (Innexin;Innexin-10): (Nematoda Life Stage, in situ reporter) PMID:19621339
- inx-13 (Innexin): (Nematoda Life Stage, in situ reporter) PMID:19621339
- inx-17 (Innexin-17): (Nematoda Life Stage, in situ reporter) PMID:19621339
- inx-18 (Innexin): (Nematoda Life Stage, in situ reporter) PMID:19621339
- inx-3 (Innexin-3): (Nematoda Life Stage, in situ reporter) PMID:19621339
- inx-7 (Innexin;Innexin-7): (Nematoda Life Stage, in situ reporter) PMID:19621339
- lgc-35 (Gamma-aminobutyric acid receptor subunit beta): (Nematoda Life Stage, in situ reporter) PMID:25673867
- lgc-38 (Gamma-aminobutyric acid receptor subunit beta): (Nematoda Life Stage, in situ reporter) PMID:27740909
- lgc-58 (Ligand-Gated ion Channel): (Nematoda Life Stage, in situ reporter)
- lin-11 (Protein lin-11): (L4 larva Ce, expression assay) PMID:32814896; (Nematoda Life Stage, in situ reporter) PMID:11546744
- lin-41 (Protein lin-41): (Nematoda Life Stage, expression assay) PMID:35622497
- nhr-67 (Nuclear hormone receptor family member nhr-67): (Nematoda Life Stage, in situ reporter) PMID:19641012
- nlp-12 (Neuropeptide-Like Protein): (Nematoda Life Stage, in situ reporter) PMID:33378642; (Nematoda Life Stage, in situ reporter) PMID:18339709
- nmgp-1 (Neuronal Membrane GlycoProtein): (adult hermaphrodite Ce, in situ reporter) PMID:34816431
- nmr-1 (LITAF domain-containing protein): (Nematoda Life Stage, in situ reporter) PMID:33378642
- nob-1 (Homeobox protein nob-1): (Nematoda Life Stage, in situ reporter) PMID:35226663; (L4 larva Ce, in situ reporter) PMID:32814896
- npr-10 (G-protein coupled receptors family 1 profile domain-containing protein): (Nematoda Life Stage, in situ reporter) PMID:34465863
- nsy-7 (Transcription factor nsy-7): (L4 larva Ce, in situ reporter) PMID:32814896
- ntc-1 (Nematocin): (Nematoda Life Stage, in situ reporter) PMID:23112336; (Nematoda Life Stage, in situ reporter) PMID:23112335
- oig-1 (Immunoglobulin domain-containing protein oig-1): (Nematoda Life Stage, in situ reporter) PMID:33378642
- php-3 (Homeobox protein php-3): (L4 larva Ce, expression assay) PMID:32814896; (Nematoda Life Stage, expression assay) PMID:35226663
- pros-1 (Homeobox protein prospero homolog 1): (L4 larva Ce, in situ reporter) PMID:32814896
- riok-1 (Serine/threonine-protein kinase RIO1): (Nematoda Life Stage, in situ reporter) PMID:24929033
- seb-3 (G_PROTEIN_RECEP_F2_4 domain-containing protein): (Nematoda Life Stage, in situ reporter) PMID:27321013
- ser-2 (G-protein coupled receptors family 1 profile domain-containing protein;Tyramine receptor Ser-2): (Nematoda Life Stage, in situ reporter) PMID:14568548; (Nematoda Life Stage, in situ reporter) PMID:33378642
- sng-1 (Synaptogyrin homolog 1): (Nematoda Life Stage, in situ reporter) PMID:21689733
- sqr-1 (G-protein coupled receptors family 1 profile domain-containing protein;Putative G-protein coupled receptor F59B2.13): (Nematoda Life Stage, RNA in situ) PMID:7581456
- srd-32 (Serpentine receptor class delta-32): (Nematoda Life Stage, in situ reporter) PMID:29293491
- srx-113 (7TM GPCR serpentine receptor class x (Srx) domain-containing protein): (Nematoda Life Stage, in situ reporter) PMID:29293491; (Nematoda Life Stage, in situ reporter) PMID:33378642
- trp-4 (Ion transport domain-containing protein): (Nematoda Life Stage, in situ reporter) PMID:16572173; (Nematoda Life Stage, in situ reporter) PMID:33378642
- ttr-11 (Transthyretin-like family protein): (L1 larva Ce, in situ reporter) PMID:30082731
- twk-16 (Potassium channel domain-containing protein): (Nematoda Life Stage, in situ reporter) PMID:11301195
- twk-40 (Potassium channel domain-containing protein): (Nematoda Life Stage, in situ reporter) PMID:35482723
- unc-17 (Vesicular acetylcholine transporter unc-17): (Nematoda Life Stage, in situ reporter) PMID:26705699
- unc-3 (Transcription factor unc-3): (Nematoda Life Stage, in situ reporter) PMID:26705699
- unc-36 (Voltage-dependent calcium channel unc-36): (Nematoda Life Stage, in situ reporter) PMID:16838374
- unc-47 (Vesicular GABA transporter): (Nematoda Life Stage, in situ reporter) PMID:27740909
- unc-62 (Homeobox protein unc-62): (Nematoda Life Stage, in situ reporter) PMID:23586691; (L4 larva Ce, in situ reporter) PMID:32814896
- unc-7 (Innexin;Innexin unc-7): (Nematoda Life Stage, in situ reporter) PMID:19621339
- zag-1 (Zinc finger E-box-binding homeobox protein zag-1): (L4 larva Ce, in situ reporter) PMID:32814896; (Nematoda Life Stage, in situ reporter) PMID:30291162
- zfh-2 (Zinc Finger and Homeobox;Zinc finger homeobox protein 4;Zinc finger protein): (L4 larva Ce, expression assay) PMID:32814896
- zig-5 (Zwei Ig domain protein zig-5): (Nematoda Life Stage, in situ reporter) PMID:11809975
